age related macular degeneration 8
Homo sapiens, Alliance of Genome Resources disease annotations

An age related macular degeneration that has material basis in mutation in the ARMS2 gene, originally designated LOC387715, on chromosome 10q26.

Identifier: DOID:0110020
Synonyms: ARMD8
Parent terms: is a age related macular degeneration; is a genetic disease
Evidence codes: IAGP association of genotype and phenotype

Associated genes (1):
- ARMS2 (age-related maculopathy susceptibility 2): implicated, IAGP
